Organism: Caenorhabditis elegans
Source: WormEnrichr library GO Biological Process 2018
Set type: genes annotated to a Gene Ontology biological process

Genes (23):
mig-15, mig-2, sax-3, rin-1, unc-40, lad-2, clec-38, mau-2, rpm-1, slt-1, unc-44, unc-34, rig-6, seu-1, unc-6, spon-1, madd-2, unc-30, ced-10, unc-129, unc-5, madd-4, rac-2

Set: dorsal/ventral axon guidance (GO:0033563)
